protein phosphatase binding
Arabidopsis thaliana, Gene Ontology annotations

Binding to a protein phosphatase.

Identifier: GO:0019903
Parent terms: is a phosphatase binding
Child terms with annotated genes: protein phosphatase 1 binding (1); protein phosphatase 2A binding (1)
Aspect: molecular function
Evidence codes: IEA electronic annotation; IPI physical interaction

Genes annotated directly (6):
- OST1 (Protein kinase superfamily protein): enables, IPI with PP2CA PMID:19955427
- RAC10 (RAC-like 10): enables, IPI with ABI1 PMID:22251383
- CPK21 (calcium-dependent protein kinase 21): enables, IPI with ABI1 PMID:20385816
- CPK23 (calcium-dependent protein kinase 23): enables, IPI with ABI1 PMID:20385816
- TAP46 (2A phosphatase associated protein of 46 kD): enables, IPI with PPX1 PMID:21216945; IPI with PP2A-3 PMID:21216945; IPI with FYPP1 PMID:21216945; IPI with PPX1 PMID:24357600; 5 more
- OZS1 (C4-dicarboxylate transporter/malic acid transport protein): enables, IPI with PP2CA PMID:19955427

Genes annotated directly: enables, IEA (4):
- AT2G28360 (SIT4 phosphatase-associated family protein)
- AT1G30470 (SIT4 phosphatase-associated family protein)
- AT3G45190 (SIT4 phosphatase-associated family protein)
- AT1G07990 (SIT4 phosphatase-associated family protein)

Further genes annotated to more specific terms (2):
- INH3 (inhibitor-3)
- HDA14 (histone deacetylase 14)
